Organism: Caenorhabditis elegans
Source: WormBase phenotype annotations

Genes whose perturbation gives this phenotype (305):
- gars-1: (RNAi) WBPaper00038381
- R09E10.6: (RNAi) WBPaper00038381
- pap-1: (RNAi) WBPaper00038381
- ndub-10: (RNAi) WBPaper00038381
- atp-1: (RNAi) WBPaper00038381
- tkr-3: (RNAi) WBPaper00038381
- imb-3: (RNAi) WBPaper00038381
- mog-5: (RNAi) WBPaper00038381
- rpn-2: (RNAi) WBPaper00038381
- unc-32: (RNAi) WBPaper00038381
- his-61: (RNAi) WBPaper00038381
- Y104H12BR.2: (allele) WBPaper00055623
- rps-19: (RNAi) WBPaper00038381
- B0412.7: (RNAi) WBPaper00038381
- hsp-4: (RNAi) WBPaper00038381
- rpc-2: (RNAi) WBPaper00038381
- vps-45: (RNAi) WBPaper00038381
- pbs-3: (RNAi) WBPaper00038381
- let-70: (RNAi) WBPaper00038381
- eif-2Bdelta (Translation initiation factor eIF2B subunit delta): (RNAi) WBPaper00038381
- snr-7: (RNAi) WBPaper00038381
- rpl-15: (RNAi) WBPaper00038381
- dut-1: (RNAi) WBPaper00038381
- rpl-31: (RNAi) WBPaper00038381
- dhc-3: (RNAi) WBPaper00038381
- cct-4: (RNAi) WBPaper00038381
- snr-5: (RNAi) WBPaper00038381
- Y51A2A.4: (RNAi) WBPaper00038381
- cdk-1: (RNAi) WBPaper00038381
- ify-1: (RNAi) WBPaper00038381
- pas-3: (RNAi) WBPaper00038381
- F54E7.11: (RNAi) WBPaper00038381
- K07F5.14: (RNAi) WBPaper00038381
- rmd-1: (RNAi) WBPaper00038381
- his-57: (RNAi) WBPaper00038381
- atad-3: (RNAi) WBPaper00038381
- R186.3: (RNAi) WBPaper00038381
- mcm-6 (DNA replication licensing factor mcm-6): (RNAi) WBPaper00038381
- cyk-1: (allele) WBPaper00055623
- Y24D9A.9: (RNAi) WBPaper00038381
- lpd-5: (RNAi) WBPaper00038381
- dhc-1: (RNAi) WBPaper00038381
- adr-1: (RNAi) WBPaper00038381
- erh-2: (RNAi) WBPaper00038381
- fbxa-215: (RNAi) WBPaper00038381
- C02F5.12: (RNAi) WBPaper00038381
- syx-18: (RNAi) WBPaper00038381
- eif-3.C: (RNAi) WBPaper00038381
- ubq-1: (RNAi) WBPaper00038381
- rps-17: (RNAi) WBPaper00038381
- wee-1.3 (Membrane-associated tyrosine- and threonine-specific cdc2-inhibitory kinase wee-1.3): (RNAi) WBPaper00038381
- rpl-19: (RNAi) WBPaper00038381
- rps-2: (RNAi) WBPaper00038381
- pas-6: (RNAi) WBPaper00038381
- rps-29: (RNAi) WBPaper00038381
- rps-15: (RNAi) WBPaper00038381
- F21D12.2: (RNAi) WBPaper00038381
- ykt-6: (RNAi) WBPaper00038381
- F37C12.14: (RNAi) WBPaper00038381
- K07C5.12: (RNAi) WBPaper00038381
- rps-3: (RNAi) WBPaper00038381
- cogc-2 (Conserved oligomeric Golgi complex subunit 2): (RNAi) WBPaper00038381
- lpd-2: (RNAi) WBPaper00038381
- eftu-2: (RNAi) WBPaper00038381
- sca-1: (RNAi) WBPaper00038381
- plrg-1: (RNAi) WBPaper00038381
- sec-5: (RNAi) WBPaper00038381
- rps-13: (RNAi) WBPaper00038381
- rpsa-1: (RNAi) WBPaper00038381
- rpt-4: (RNAi) WBPaper00038381
- rpn-3: (RNAi) WBPaper00038381
- byn-1: (RNAi) WBPaper00038381
- K11H12.13: (RNAi) WBPaper00038381
- ral-1: (RNAi) WBPaper00038381
- trd-1: (RNAi) WBPaper00038381
- thoc-2: (RNAi) WBPaper00038381
- air-1: (RNAi) WBPaper00038381
- rps-23: (RNAi) WBPaper00038381
- gei-4: (RNAi) WBPaper00038381
- T02H6.11: (RNAi) WBPaper00038381
- rps-21: (RNAi) WBPaper00038381
- rpn-7: (RNAi) WBPaper00038381
- mel-11: (RNAi) WBPaper00055623
- ima-3: (RNAi) WBPaper00038381
- utp-14: (RNAi) WBPaper00038381
- nspb-4: (RNAi) WBPaper00038381
- C03H5.10: (RNAi) WBPaper00038381
- F28D1.13: (RNAi) WBPaper00038381
- pbs-7: (RNAi) WBPaper00038381
- let-502 (Rho-associated protein kinase let-502): (RNAi) WBPaper00038381; (RNAi) WBPaper00055623
- tads-1: (RNAi) WBPaper00038381
- dars-1: (RNAi) WBPaper00038381
- F48G7.5: (RNAi) WBPaper00038381
- dad-1: (RNAi) WBPaper00038381
- ifet-1: (RNAi) WBPaper00038381
- pas-5: (RNAi) WBPaper00038381
- D2005.1: (RNAi) WBPaper00038381
- stt-3 (Dolichyl-diphosphooligosaccharide--protein glycosyltransferase subunit stt-3): (RNAi) WBPaper00038381
- lsm-5: (RNAi) WBPaper00038381
- T05H4.11: (RNAi) WBPaper00038381
- czw-1: (RNAi) WBPaper00038381
- eef-1G: (RNAi) WBPaper00038381
- ins-17: (RNAi) WBPaper00038381
- rps-6: (RNAi) WBPaper00038381
- nol-56: (RNAi) WBPaper00038381
- uaf-2: (RNAi) WBPaper00038381
- rps-27A: (RNAi) WBPaper00038381
- egg-3: (RNAi) WBPaper00038381
- rpl-17: (RNAi) WBPaper00038381
- abcf-1: (RNAi) WBPaper00038381
- rpl-7A: (RNAi) WBPaper00038381
- cars-1: (RNAi) WBPaper00038381
- syf-3: (RNAi) WBPaper00038381
- rps-26: (RNAi) WBPaper00038381
- hsp-1: (RNAi) WBPaper00038381
- bcas-2 (Pre-mRNA-splicing factor SPF27): (RNAi) WBPaper00038381
- cap-1: (RNAi) WBPaper00038381
- T05G5.17: (RNAi) WBPaper00038381
- rpl-39: (RNAi) WBPaper00038381
- pas-4: (RNAi) WBPaper00038381
- mdt-18: (RNAi) WBPaper00038381
- nspb-1: (RNAi) WBPaper00038381
- F28C6.11: (RNAi) WBPaper00038381
- prp-38: (RNAi) WBPaper00038381
- mfsd-13.2: (RNAi) WBPaper00038381
- eif-3.I: (RNAi) WBPaper00038381
- F22G12.3: (RNAi) WBPaper00038381
- nud-1: (RNAi) WBPaper00038381
- kars-1: (RNAi) WBPaper00038381
- ctps-1: (RNAi) WBPaper00038381
- hel-1: (RNAi) WBPaper00038381
- vab-15: (RNAi) WBPaper00038381
- vps-4: (RNAi) WBPaper00038381
- atp-3: (RNAi) WBPaper00038381
- rig-6: (RNAi) WBPaper00038381
- his-65: (RNAi) WBPaper00038381
- asb-1: (RNAi) WBPaper00038381
- vha-12: (RNAi) WBPaper00038381
- C37C3.2: (RNAi) WBPaper00038381
- plst-1: (allele) WBPaper00055623
- nspb-3: (RNAi) WBPaper00038381
- rps-24: (RNAi) WBPaper00038381
- rnr-2: (RNAi) WBPaper00038381
- Y54F10AR.1: (RNAi) WBPaper00038381
- lin-45: (RNAi) WBPaper00038381
- mup-4: (RNAi) WBPaper00038381
- ints-4: (RNAi) WBPaper00038381
- paa-1: (RNAi) WBPaper00038381
- vha-13: (RNAi) WBPaper00038381
- fars-1: (RNAi) WBPaper00038381
- rpn-1: (RNAi) WBPaper00038381
- eif-2gamma: (RNAi) WBPaper00038381
- snr-2: (RNAi) WBPaper00038381
- egg-5: (RNAi) WBPaper00038381
- rab-8: (RNAi) WBPaper00038381
- lin-41 (Protein lin-41): (RNAi) WBPaper00038381
- uba-1: (RNAi) WBPaper00038381
- eef-2: (RNAi) WBPaper00038381
- lam-1: (RNAi) WBPaper00038381
- cogc-4: (RNAi) WBPaper00038381
- C14C11.4: (RNAi) WBPaper00038381
- eif-1: (RNAi) WBPaper00038381
- spg-7: (RNAi) WBPaper00038381
- kdp-1: (RNAi) WBPaper00038381
- T01C3.11 (Spore coat protein;uncharacterized protein): (RNAi) WBPaper00038381
- T04A8.7: (RNAi) WBPaper00038381
- ran-2: (RNAi) WBPaper00038381
- K11H12.12: (RNAi) WBPaper00038381
- bud-13 (BUD13 homolog): (RNAi) WBPaper00038381
- eef-1A.1: (RNAi) WBPaper00038381
- his-47: (RNAi) WBPaper00038381
- sftb-1: (RNAi) WBPaper00038381
- cdc-25.1: (RNAi) WBPaper00038381
- mog-7: (RNAi) WBPaper00038381
- mrpl-47: (RNAi) WBPaper00038381
- nhr-112: (RNAi) WBPaper00038381
- D1007.20: (RNAi) WBPaper00038381
- R186.8 (39S ribosomal protein L33, mitochondrial): (RNAi) WBPaper00038381
- rpl-23A.2: (RNAi) WBPaper00038381
- apc-11: (RNAi) WBPaper00038381
- egg-4: (RNAi) WBPaper00038381
- efr-3: (RNAi) WBPaper00038381
- iff-1: (RNAi) WBPaper00038381
- arp-11: (RNAi) WBPaper00038381
- algn-2: (RNAi) WBPaper00038381
- F26C11.3: (RNAi) WBPaper00038381
- apc-1: (RNAi) WBPaper00038381
- rpt-3: (RNAi) WBPaper00038381
- T26G10.1: (RNAi) WBPaper00038381
- prp-4 (Pre-mRNA processing factor 4 (PRP4)-like domain-containing protein): (RNAi) WBPaper00038381
- rars-1 (putative arginine--tRNA ligase, cytoplasmic): (RNAi) WBPaper00038381
- teg-4: (RNAi) WBPaper00038381
- snr-4: (RNAi) WBPaper00038381
- cpsf-1: (RNAi) WBPaper00038381
- dlc-1 (Dynein light chain 1, cytoplasmic): (RNAi) WBPaper00038381
- emb-1: (RNAi) WBPaper00038381
- txdc-9: (RNAi) WBPaper00038381
- F32D8.13: (RNAi) WBPaper00038381
- bath-44: (RNAi) WBPaper00038381
- npp-10: (RNAi) WBPaper00038381
- F35C5.3: (RNAi) WBPaper00038381
- rga-3: (RNAi) WBPaper00038381
- ptc-1: (RNAi) WBPaper00038381
- gld-2: (RNAi) WBPaper00038381
- ran-1: (RNAi) WBPaper00038381
- gld-3: (RNAi) WBPaper00038381
- ZK686.3: (RNAi) WBPaper00038381
- erfa-1: (RNAi) WBPaper00038381
- rps-20: (RNAi) WBPaper00038381
- pigb-1: (RNAi) WBPaper00038381
- vha-1: (RNAi) WBPaper00038381
- nspb-2: (RNAi) WBPaper00038381
- rpb-11 (putative DNA-directed RNA polymerase II subunit RPB11): (RNAi) WBPaper00038381
- rpl-12: (RNAi) WBPaper00038381
- Y24D9A.10: (RNAi) WBPaper00038381
- rplp-0 (Large ribosomal subunit protein uL10): (RNAi) WBPaper00038381
- ppk-1: (RNAi) WBPaper00038381
- erfa-3: (RNAi) WBPaper00038381
- Y48G8AL.7 (Origin recognition complex subunit 6): (RNAi) WBPaper00038381
- pbs-6: (RNAi) WBPaper00038381
- nspb-5: (RNAi) WBPaper00038381
- csn-6: (RNAi) WBPaper00038381
- prp-8: (RNAi) WBPaper00038381
- mrg-1: (RNAi) WBPaper00038381
- C16A3.11: (RNAi) WBPaper00038381
- let-754: (RNAi) WBPaper00038381
- plk-1: (RNAi) WBPaper00038381
- T07A9.14 (Small ribosomal subunit protein eS24): (RNAi) WBPaper00038381
- Y57G7A.5: (RNAi) WBPaper00038381
- rps-12: (RNAi) WBPaper00038381
- rpt-1: (RNAi) WBPaper00038381
- pars-1: (RNAi) WBPaper00038381
- timm-23: (RNAi) WBPaper00038381
- fem-3: (RNAi) WBPaper00038381
- pbs-1: (RNAi) WBPaper00038381
- pcf-11: (RNAi) WBPaper00038381
- clec-208: (RNAi) WBPaper00038381
- rpc-25: (RNAi) WBPaper00038381
- uri-1: (RNAi) WBPaper00038381
- gck-1 (Germinal center kinase 1;non-specific serine/threonine protein kinase): (RNAi) WBPaper00038381; (RNAi) WBPaper00035301; (RNAi) WBPaper00055623
- pbs-2: (RNAi) WBPaper00038381
- noca-1: (RNAi) WBPaper00038381
- pod-1: (RNAi) WBPaper00038381
- oma-1: (RNAi) WBPaper00038381
- sna-3: (RNAi) WBPaper00038381
- tpxl-1: (RNAi) WBPaper00038381
- noah-2: (RNAi) WBPaper00038381
- vha-10: (RNAi) WBPaper00038381
- rpl-26: (RNAi) WBPaper00038381
- ucr-1 (Cytochrome b-c1 complex subunit 1, mitochondrial;Peptidase M16 C-terminal domain-containing protein): (RNAi) WBPaper00038381
- nars-1: (RNAi) WBPaper00038381
- vtip-1: (RNAi) WBPaper00038381
- hmg-3: (RNAi) WBPaper00038381
- spk-1: (RNAi) WBPaper00038381
- rps-28: (RNAi) WBPaper00038381
- rps-11 (Small ribosomal subunit protein uS17): (RNAi) WBPaper00038381
- F59C6.12: (RNAi) WBPaper00038381
- B0412.6: (RNAi) WBPaper00038381
- eif-2beta: (RNAi) WBPaper00038381
- pitp-1: (RNAi) WBPaper00038381
- aps-3: (RNAi) WBPaper00038381
- H06I04.9: (RNAi) WBPaper00038381
- ccm-3: (RNAi) WBPaper00038381; (RNAi) WBPaper00055623
- snr-6: (RNAi) WBPaper00038381
- kin-18: (RNAi) WBPaper00038381
- ccf-1: (RNAi) WBPaper00038381
- gld-1: (RNAi) WBPaper00038381
- E03H4.8: (RNAi) WBPaper00038381
- cgh-1: (RNAi) WBPaper00038381
- atln-1: (RNAi) WBPaper00038381
- pgm-3: (RNAi) WBPaper00038381
- F55B11.2: (RNAi) WBPaper00038381
- rps-9: (RNAi) WBPaper00038381
- dvc-1: (RNAi) WBPaper00038381
- cbp-1: (RNAi) WBPaper00038381
- tbg-1 (Tubulin gamma chain): (RNAi) WBPaper00038381
- npp-7: (RNAi) WBPaper00038381
- pbs-5: (RNAi) WBPaper00038381
- rpb-2 (DNA-directed RNA polymerase II subunit RPB2): (RNAi) WBPaper00038381
- tag-335: (RNAi) WBPaper00038381
- rps-18: (RNAi) WBPaper00038381
- tost-1: (RNAi) WBPaper00038381
- nmy-2: (RNAi) WBPaper00055623
- H06I04.8: (RNAi) WBPaper00038381
- ubq-2: (RNAi) WBPaper00038381
- sqt-1: (RNAi) WBPaper00038381
- his-68: (RNAi) WBPaper00038381
- cdc-26: (RNAi) WBPaper00038381
- Y57E12AL.6: (RNAi) WBPaper00038381
- Y51H7C.41: (RNAi) WBPaper00038381
- lars-1: (RNAi) WBPaper00038381
- T11G6.5: (RNAi) WBPaper00038381
- rps-16: (RNAi) WBPaper00038381
- eif-3.D: (RNAi) WBPaper00038381
- atp-4: (RNAi) WBPaper00038381
- rps-3A: (RNAi) WBPaper00038381
- rpl-23: (RNAi) WBPaper00038381
- tba-1: (RNAi) WBPaper00038381
- rpl-10a: (RNAi) WBPaper00038381
- eif-3.E: (RNAi) WBPaper00038381
- zmp-2: (RNAi) WBPaper00038381
- skp-1: (RNAi) WBPaper00038381
- trcs-2: (RNAi) WBPaper00038381
- F32D8.5: (RNAi) WBPaper00038381
- Y54H5A.2: (RNAi) WBPaper00038381

Further genes annotated to more specific terms (147):
aars-2 aco-2 acs-1 act-4 act-5 ani-2 apb-1 arf-5 B0041.9 B0250.19 C05C8.7 C47G2.3 C49A9.9 C56A3.8 cct-1 cct-2 cct-5 cct-6 cct-8 chs-1 cmd-1 cmtr-1 col-131 copa-1 copb-1
copb-2 copg-1 copz-1 cyb-3 cyk-4 cyk-7 E02H9.3 ect-2 egl-45 eif-3.B exos-9 F01G10.9 F21D5.7 F45G2.8 fasn-1 fdps-1 fib-1 fli-1 glp-4 gna-2 hmgs-1 hrpr-1 hsp-90 hst-1 ifg-1
inx-14 inx-8 inx-9 itr-1 kin-19 let-765 let-767 lpd-7 lpin-1 mam-4 mdt-15 mdt-17 mek-2 mpk-1 mrps-10 ned-8 nmt-1 npp-20 nsf-1 nssp-34 osgn-1 ostb-1 ostd-1 pab-1 pat-10
pbs-4 pqn-80 prp-19 R151.11 R151.12 R151.13 rab-1 rab-11.1 rab-5 rbx-1 rei-2 rho-1 rike-1 rnp-4 rog-1 rpl-10L rpl-11.1 rpl-13 rpl-14 rpl-18 rpl-18A rpl-21 rpl-22 rpl-3 rpl-30
rpl-35 rpl-36A rpl-4 rpl-5 rpl-6 rpl-7 rpl-8 rpl-9 rpn-6.1 rps-10 rps-14 rps-5 rps-7 rps-8 rpt-5 rrsr-1 sar-1 sec-12 sec-23 sec-31 sly-1 smgl-1 smk-1 snap-1 snap-29
snfc-5 snr-1 sptf-3 sqv-4 srpa-68 syf-1 syx-5 T02H6.3 tag-307 tat-5 tomm-40 trcs-1 ttr-14 unc-45 vha-11 vha-14 vha-17 vha-4 vha-9 Y41E3.1 ZC376.8 ZC434.4

Phenotype: rachis morphology variant
Any variation in the form, structure or composition of the nucleus-free core of germ line cytoplasm in the gonad compared to control animals. In the C. elegans germline, nuclei exiting mitosis and entering meiosis are arranged along the cortex of the germline, partially enclosed by cellular membrane, forming a nucleus-free core of germline cytoplasm, called the rachis.
Identifier: WBPhenotype:0001940
Parent terms: is a gonad morphology variant
Child terms with annotated genes: germ nuclei rachis (5); rachis narrow (292); rachis absent (89); rachis wide (63)
